Organism: Canis lupus familiaris
Source: Gene Ontology annotations
Aspect: molecular function
Evidence codes: IEA electronic annotation

Genes annotated directly: enables, IEA (17):
EGLN1, EGLN2, EGLN3, OGFOD1, OGFOD2, OGFOD3, P3H1, P3H2, P3H3, P4HA1, P4HA2, P4HA3, P4HTM, PHYH, PLOD1, PLOD2, PLOD3

GO term: L-ascorbic acid binding
Binding to L-ascorbic acid, (2R)-2-[(1S)-1,2-dihydroxyethyl]-4-hydroxy-5-oxo-2,5-dihydrofuran-3-olate; L-ascorbic acid is vitamin C and has co-factor and anti-oxidant activities in many species.
Identifier: GO:0031418
Synonyms: L-ascorbate binding; vitamin C binding
Parent terms: is a vitamin binding; is a carboxylic acid binding; is a monosaccharide binding; is a heterocyclic compound binding
